# Ptch1

Organism: Mus musculus
Source: miEAA, miRTarBase mature

microRNAs (5):
- mmu-miR-181a-5p
- mmu-miR-190a-5p
- mmu-miR-425-5p
- mmu-miR-758-3p
- mmu-miR-9-5p
